lysophospholipid acyltransferase activity
Drosophila melanogaster, Gene Ontology annotations

Catalysis of the transfer of acyl groups from an acyl-CoA to a lysophospholipid.

Identifier: GO:0071617
Parent terms: is a acyltransferase activity, transferring groups other than amino-acyl groups
Child terms with annotated genes: lysophosphatidic acid acyltransferase activity (6)
Aspect: molecular function
Evidence codes: IBA biological aspect of ancestor; IDA direct assay; IMP mutant phenotype

Genes annotated directly (4):
- LPCAT (Lysophosphatidylcholine acyltransferase): enables, IMP PMID:25491198
- nes (nessy): enables, IDA PMID:19864461; IBA
- frj (farjavit): enables, IDA PMID:19864461; IBA
- oys (oysgedart): enables, IDA PMID:19864461

Further genes annotated to more specific terms (5):
puml, Agpat2, Agpat3, Agpat4, Agpat1
